ABCC4
Homo sapiens, miEAA, miRTarBase mature

microRNAs (20):
hsa-miR-3924, hsa-miR-7853-5p, hsa-let-7f-1-3p, hsa-let-7b-3p, hsa-miR-23b-3p, hsa-miR-324-5p, hsa-miR-1-3p, hsa-miR-105-5p, hsa-miR-8064, hsa-miR-300, hsa-miR-4666a-3p, hsa-miR-1277-5p, hsa-miR-16-5p, hsa-miR-98-3p, hsa-miR-125b-5p, hsa-miR-7-2-3p, hsa-miR-155-5p, hsa-let-7a-3p, hsa-miR-7-1-3p, hsa-miR-381-3p
